Disease: Hyperplasia
Species: Homo sapiens
Database: DisGeNET, all sources
UMLS: C0020507
Class: Pathologic Function

Score 0.3 or more (28):
CCND1, TGFB1, HIF1A, HMOX1, IL13, LEP, MMP9, OGG1, PTGS2, AKT1, COL2A1, GLP1R, HSPB1, IL9, KCNK1, LDLR, MAT1A, MYCN, NFE2L2, PIK3CA, MAPK6, TCF7L2, ZFP36, PRG4, KDM1A,
BRD4, RLN3, MIR340

Score 0.1 to 0.3 (11):
EGFR, MMP2, ASCL1, CCNB1, CDKN1A, CDKN2A, CSK, IKBKB, MMP1, PAM, TGFBR2

Score below 0.1, mostly text-mined (92):
TP53, KRAS, PTEN, CASR, CAV1, GJA1, IRS1, LHCGR, PLAU, RET, STAR, VDR, IRS2, PDE11A, APEX1, XIAP, KLK3, AR, AREG, BCL2, BLM, BMPR2, CALB2, CD34, CDH1,
CDKN2B, CHGA, HBEGF, EPO, EPOR, ESR2, EZH2, FGF2, FOXO1, FOXO3, FN1, FPR2, GNAS, GPX1, HGF, HTR4, IGF1, IGFBP3, CCN1, IL4, IL15, INSL3, ITGB1, KRT5, MARCKS,
MEN1, MUC5AC, OXTR, P2RX7, SERPINE1, PAPPA, PLAUR, POMC, PRKAR1A, PTGIR, PTK2, RLN1, RLN2, RXRA, RXRG, S100A9, SAA1, SCN9A, SCG5, SHBG, SOD1, TERT, TGFA, TNF, TNFAIP3,
TP73, TPMT, VEGFA, VEGFC, VGF, CXCR4, SLC7A5, IRS4, TP63, TNFSF10, TNFRSF10D, CCN5, KRT75, TNFSF13B, TNFRSF13B, NOD2, IL25
